Trafficking: other
Caenorhabditis elegans, WormCat

Genes (14):
amph-1 dab-1 lyst-1 nud-2 sec-61.G snx-17 spg-20 sql-1 unc-50 vps-4 vti-1 Y59A8B.25 Y59A8B.8 yif-1
